Organism: Homo sapiens
Source: Rat Genome Database disease ontology annotations
Evidence codes: IAGP association of genotype and phenotype

Genes annotated directly (1):
- CLCN2 (chloride voltage-gated channel 2): IAGP from ClinVar; IAGP from ClinVar PMID:12612585; IAGP from ClinVar PMID:16199547; 4 more | susceptibility, IAGP from OMIM

Disease: Leukoencephalopathy with Ataxia
Identifier: DOID:9008250
Synonyms: LEUKOENCEPHALOPATHY WITH MILD CEREBELLAR ATAXIA AND WHITE MATTER EDEMA; LKPAT
Parent terms: is a Leukoencephalopathies; is a Ataxia
